# hsa-miR-4723-3p

Organism: Homo sapiens
Source: DIANA-TarBase v9

Targets supported by qCLASH (1):
TRIM52
